Organism: Homo sapiens
Source: Harmonizome dataset DisGeNET Gene-Disease Associations
Set type: disease
Association: gene-disease associations curated from genetic association studies
Measurement: genetic association by data aggregation from genome-wide association and other genetic association studies

Genes (21):
- REST (RE1 silencing transcription factor)
- SYP (synaptophysin)
- MLH3 (mutL homolog 3)
- ATP2A2 (ATPase sarcoplasmic/endoplasmic reticulum Ca2+ transporting 2)
- TP53 (tumor protein p53)
- SOX2 (SRY-box transcription factor 2)
- CDKN2A (cyclin dependent kinase inhibitor 2A)
- RCOR1 (REST corepressor 1)
- IDH2 (isocitrate dehydrogenase (NADP(+)) 2)
- MYBL1 (MYB proto-oncogene like 1)
- CXCR3 (C-X-C motif chemokine receptor 3)
- IDH1 (isocitrate dehydrogenase (NADP(+)) 1)
- CXCL10 (C-X-C motif chemokine ligand 10)
- FABP7 (fatty acid binding protein 7)
- IGFBP2 (insulin like growth factor binding protein 2)
- HMGA2 (high mobility group AT-hook 2)
- SYN1 (synapsin I)
- MGMT (O-6-methylguanine-DNA methyltransferase)
- CDKN2B (cyclin dependent kinase inhibitor 2B)
- IGFBP5 (insulin like growth factor binding protein 5)
- BRAF (B-Raf proto-oncogene, serine/threonine kinase)

Gene list: Adult Diffuse Astrocytoma
Link: https://www.disgenet.org/browser/0/1/0/C1332200
